Organism: Drosophila melanogaster
Source: Gene Ontology annotations
Aspect: molecular function
Evidence codes: IEA electronic annotation

Genes annotated directly (1):
- Hpd (4-hydroxyphenylpyruvate dioxygenase): enables, IEA

Further genes annotated to more specific terms (8):
- Adi1 (Acireductone dioxygenase 1)
- CG30022 (uncharacterized protein)
- CG5493 (uncharacterized protein)
- CG7550 (uncharacterized protein)
- hgo (homogentisate 1,2-dioxygenase)
- Miox (Myo-inositol oxygenase)
- ninaB (neither inactivation nor afterpotential B)
- v (vermilion)

GO term: oxidoreductase activity, acting on single donors with incorporation of molecular oxygen
Catalysis of an oxidation-reduction (redox) reaction in which hydrogen or electrons are transferred from one donor, and molecular oxygen is incorporated into a donor.
Identifier: GO:0016701
Parent terms: is a oxidoreductase activity
Child terms with annotated genes: oxidoreductase activity, acting on single donors with incorporation of molecular oxygen, incorporation of two atoms of oxygen (8); inositol oxygenase activity (1)
